Transcription factor: DEAF1 (DEAF1 transcription factor)
Organism: Homo sapiens
Source: TFLink, small- and large-scale evidence

Targets (2245):
GSTA4, TGS1, TMBIM6, KIF1B, ZNF354B, SPATC1L, PDCD10, GATM, FAM117A, ZNF569, NR6A1, BOD1, DST, TCERG1, ARID3B, PROKR1, SF3B2, MTX2, ABCB8, PANK2, DFFA, ARB2A, SMARCC2, ZNF146, ZRANB3,
CYB5D1, NRBP2, MRPL18, CHORDC1, SOCS5, ZNF841, PPCDC, PPP1R3E, DDX49, POMT2, SAXO2, DENR, VRTN, SIPA1L3, TRADD, NAA40, LRCH4, GPBP1, ANG, BTRC, ZNF138, RBM5, SCAND1, FBXW11, CDR2,
KLHL17, FNDC3A, LRSAM1, ANKRD39, U2AF2, AGK, SYPL1, CWC22, SCN9A, B3GALNT2, PPEF1, LETM1, ZNF736, C6orf52, ATXN7L1, CCDC90B, POLR3E, AGBL3, TRIP10, CHRND, SETD2, KLHDC4, ZNF335, MNT, FANCM,
MCRIP2, SLC25A51, PPP1R8, STT3B, OST4, PPM1B, ING2, MXI1, ADAT3, KIAA1586, SLC39A3, TYW1B, SFI1, SNX1, AHCTF1, TBC1D8B, NEDD8, ZFP1, LRRC45, CUEDC2, TM2D2, TEX2, ATAD2, SHARPIN, CILK1,
PHB1, RSPRY1, CYP26A1, IP6K1, FASTKD1, PNKD, ENO1, MAMDC4, DEXI, RAD9B, UNK, CLP1, MAP3K14, COPS2, TMEM238, RAB40B, ANKRD40, CAPN10, LRBA, NUTF2, KCTD20, ZGRF1, COX7A2, SPG11, SLC17A7,
ARRDC4, TMEM258, SPATA2L, POLDIP3, GBA1, HSP90B1, ASPH, NDUFB11, SLC1A5, ILF2, MTMR12, PHB2, FBXO46, ZNF71, ZHX3, CEP170, IST1, GRM2, ENOX2, TMEM38A, ARL2-SNX15, HIKESHI, CHMP2A, MVK, MAD2L1BP,
ATP5F1D, CXCL2, PMM2, ABHD2, CSNK1G3, NLK, CORO7, ZDHHC14, HSD17B4, PPP6R1, MED27, CAPZA1, ELAC2, BMPR1A, GTF2H4, CNOT4, DUSP8, ZFYVE1, MACO1, TRIOBP, SYT11, CCDC107, DEPDC1, SLC39A6, TSSC4,
SEMA4F, GATAD2B, SUFU, IRF7, KATNB1, FCSK, LMBR1L, WASF1, RTKN, VAPA, PKN2, PPP4R3B, MAP3K3, PARP12, NHP2, NMNAT1, NKIRAS1, NUCB1, PRRC2C, ARID5A, GPKOW, BUB1B, NEDD8-MDP1, THYN1, ZNF44,
RBM48, FBF1, CNBD2, POLR2H, FIS1, GPN2, SLC25A28, PEX14, TTC33, ZBED6, ZFP41, PIGBOS1, UMAD1, CCT5, NMT1, SRSF1, NF2, SLC13A3, PTBP2, SEC61A1, CHFR, UBE2K, ZNRD2, TRIM8, BTD,
CEP290, EDEM2, TRMT13, TMEM70, HCCS, ATP7B, MASP2, FOXO3, ACYP1, SAMD15, SUGP1, CDK12, CYTH2, NCBP2AS2, FUS, ZNF565, RPTOR, ASF1A, PEX26, GUCD1, CATSPERE, BAIAP2, TP53, CLK2, CITED2,
FDPS, SEMA4C, THAP4, ZSWIM4, RNGTT, MPC1, TUBG1, ARID4B, SIRT2, ZNF337, SPRED2, VPS37A, ACTR2, ZNF277, HMGB2, GPHN, AP3B1, PPP1R12C, SRCAP, GPT2, LARP1B, C22orf39, SPTLC2, IFRD2, ZCCHC4,
PRMT5, UBE2M, ZC3H10, RNASE4, SMC2, DGCR8, RAD52, ZNF174, CDKL5, GNAS, LNPEP, TMEM59, YJU2, HIF1AN, SRRT, PDXK, SLC17A5, TOR2A, SHF, NOS3, NDST2, CGGBP1, ANP32E, SSR3, IFT20,
RAB34, SS18, LZTR1, LMBRD2, EDRF1, PGD, NEU1, PCBD2, ARMH1, MIF, NDUFS8, AK6, MRPL10, PCGF3, SPSB3, PXT1, SGSM3, ELP2, CENPU, GLI3, GRK4, TIMM22, RNF34, TRMT1L, YWHAE,
PEAK1, ZNF568, HMGCS1, KMT2C, TBC1D14, POP1, FBXO6, RAVER1, UST, AFG2B, DDX23, EHBP1L1, PGLS, FARP2, ADAT1, HJV, SIL1, ZDHHC24, LSG1, CCP110, TIAL1, NPAT, PRKCI, SMARCD1, ZCCHC8,
RNF113A, XRCC3, ATG4B, VPS41, MINPP1, RNASEH2C, INO80E, IER3IP1, ZNF326, LUC7L3, SLC25A19, CHRNB1, DYRK1A, MYCBP2, CBX3, METAP2, PGM2L1, CANT1, UBXN11, ABHD5, VASP, ZNF555, PDCL3, CDCA2, SPOCK1,
ZDHHC5, NAXD, GULP1, MMACHC, POP4, ANKRD9, PHF21A, ABT1, UBE2F-SCLY, MORC3, CCNL2, DLGAP5, GOLM2, SNIP1, BIRC5, CKS1B, XBP1, CNOT12, C6orf62, SLC27A4, NRN1, KHSRP, ACVR1B, IWS1, BCAS3,
JUP, TRNAU1AP, ZNF181, SLC2A8, ELMO2, BIRC2, GINS3, CYB561, ZNF7, ADAM9, FMNL3, ADGRF3, GPRIN1, INTS7, TFEB, PRCC, C12orf60, ZBTB7B, SLC9A6, SETMAR, MRPS25, SPTAN1, MLST8, PLAA, ATP5F1B,
INTS9, ZNF227, RSAD2, FBXO24, KCTD21, ARRDC3, UCHL5, NUDT21, HSPD1, ZNF267, SDCCAG8, HAUS6, ACTN3, SNAPC5, GPR180, DGKE, TPT1, FGD6, TMEM37, BPNT1, NUDT8, ERVK3-1, EXTL3, CBX1, TTLL11,
ZNF223, TERF2, VKORC1, ZNF286A, CDKN1B, ZNF638, CAPN15, ZBTB45, ZNF213, PSMD2, SNAPC3, RAD51, LRP12, STK17A, SLC35F2, RTN4, DHX33, H2AC25, NCLN, SNAPC2, WASL, TOMM40L, SCAMP1, RBM25, EMSY,
MYO19, ACOT8, WBP1L, EDF1, USP34, MACC1, RAB29, SLC25A6, ATP5PD, MEX3C, AP5M1, EFNA3, DPF1, NPAS4, TBC1D31, ZNF605, VPS4A, USP48, RTEL1-TNFRSF6B, PTBP1, PWWP2A, CDK19, GON4L, KRT18, LIN37,
VRK3, ZNF286B, DUS3L, CHMP5, DDB1, MATR3, CREBBP, ANO10, IFT27, ZNF230, FNTB, RBBP4, NPHP4, PANK4, MITF, PCGF5, COQ4, NAA35, TRIM28, MYBL1, PABPC1, COA3, CSRNP2, ERAL1, GSTM4,
CISD1, CTU1, RTEL1, APAF1, AUP1, TCEA2, ICA1, NUDCD1, MDH1, INCENP, DEDD, ZNF10, ZMIZ1, TRMT11, SAP30, KNTC1, SMPD1, PAK2, COX7C, PDE4C, TP53RK, RAB5C, TBX18, TRAPPC2, ADSS2,
JPT1, B4GAT1, CALCOCO1, MARCHF4, ZNF862, FASTK, H2AC7, POLR3G, PCGF2, PSMD3, EXOC5, ZNF574, FDFT1, HSPE1-MOB4, PROSER3, CBX5, PPP1R37, ZNF691, APLF, NFE2L1, SH2D6, CCDC25, MADCAM1, KIF11, C19orf53,
RBBP8, KIF13B, CPSF4, FOSL1, DNAJB6, GSPT1, TBCB, GSTCD, BLOC1S3, UBB, DNAI4, KATNAL1, UBALD1, FBH1, WFS1, TAOK3, BMI1, MAX, ZNF500, CIAO2A, XPO1, ABRAXAS2, IMMP2L, SF3B5, TMEM167B,
TLN1, FBXL19, CREB1, BBLN, IDH3A, SIAE, TMEM218, ISOC2, HCFC1R1, CPAP, ARL2, DDX25, ZWINT, DGAT1, ZNF280C, TCF12, TMEM80, DALRD3, RBFOX2, RPL3, SFR1, STX10, H2BC12, OARD1, TSC1,
MRPL50, PHF13, ZMYM2, KMT5A, NPRL2, ASF1B, TRIM7, ARHGEF11, C1QTNF6, GDF11, POFUT3, SIRT4, RANGAP1, C11orf98, GID4, LARS1, ZNF324B, USP40, PPRC1, GMPPA, PSME3IP1, IRX5, ELF1, ACAD8, SFXN5,
FYCO1, PCM1, MMS22L, ZNF235, RBPJ, TMEM102, TRAPPC6A, TCEA1, UPP2, BCKDHB, ZNHIT2, ALG10B, RPL39, VRK1, NDST1, RMI1, ZNF419, ATP5MF, ENTPD7, TRAPPC8, NTHL1, SNX9, HDGFL2, GATB, KANSL3,
MFAP3L, PSMD13, KBTBD7, ZC2HC1C, C2CD5, WBP4, MRGBP, MRPL46, AP2A1, PLEKHG1, PTRHD1, DNAJC17, SETD5, ATG4A, CCNT2, ZNF776, DAAM1, SPA17, NEMP1, ADD3, C19orf84, MTHFD1, PPP1R12B, TSACC, TKFC,
FBXL17, CDCA3, HNRNPUL2-BSCL2, EIF3D, RBM10, XRN1, CLK3, ZBTB18, MYL6B, DNAJC18, ATM, RRS1, TMEM160, WDPCP, SMARCD2, EPS15, SLC25A44, RAP2B, CWC15, DUSP10, PRRC2A, EGR2, HOMEZ, AGBL5, AMMECR1L,
BAG2, VAMP4, TOP2A, ZNF790, GARNL3, STAP2, NRBP1, SOCS2, ZNF599, WIZ, CTDP1, CNIH4, TNFAIP1, CD24, RBM6, HMGN4, UBQLN4, CCDC12, SLC25A12, LZIC, RAB3A, DNAJC28, SF3B6, CERT1, IK,
NDUFA2, STK10, MEN1, HNRNPA2B1, USP37, GRK1, DSE, ABI1, LMAN2L, GON7, ZNFX1, OSTF1, EFL1, BUB3, STRIP2, GLO1, EMG1, AIP, SP2, ZSCAN20, PIDD1, RAC1, CENPT, EEFSEC, DERL1,
ANKHD1, CDC25A, CALM2, MTRF1, OXNAD1, SDHD, ZNF595, LAMTOR4, C19orf81, FHIT, DNM1L, ATR, WBP2, ABCA7, HSPBP1, CAPS2, SP4, FAM216A, ZNF34, RPP40, ERCC1, PPP2R5D, TBL1X, NAIF1, EPS8L2,
GCLC, ZNF140, DUSP7, YWHAG, TULP2, RNF208, UBE2F, PAF1, ZNF200, CDC40, PSMD11, ZMYM6, CYGB, BAG1, HPCAL1, PHF12, FAAP20, PEX2, ZFP91-CNTF, CCNC, RCN1, TRAF7, ALG10, TOM1L2, H2BC4,
WDR11, CENPX, ZNF76, SETDB2, UCKL1, ZNF189, APOLD1, GGPS1, LARP7, PRMT1, LUZP1, AIFM1, ZNF426, OTUD6B, NXT1, RALGAPA2, MADD, VEZT, BYSL, SWSAP1, PLEKHA8, SPRYD3, NUBP2, INVS, CYSRT1,
CDK5RAP2, TMEM208, ISCU, PNPT1, NME1, DTL, WDFY2, RTN3, RAB1A, CFAP99, N4BP2L2, STARD5, PTMA, THOC2, NDC1, KHDRBS1, ANAPC15, DCAF15, HAPSTR1, PUS3, GPN3, PYCR3, TMEM205, WASHC3, ZNF45,
R3HCC1L, MGRN1, NUP88, PIGM, LRRC41, RPS6KB2, CAPG, ABCC5, CNOT9, TRAF4, UBE2V1, GFUS, AKR1D1, ADGRL1, MRPL54, VPS29, TBC1D10B, CFAP95, RAB27A, CCT3, ZNF695, TBCE, HIPK2, RAB39A, METAP1,
HOXC9, MTRFR, TNPO2, ALKBH7, VPS50, LYPD5, SEPTIN9, DCTN4, HEXB, ZMAT5, SLC36A4, TUFM, TTF2, FOXO4, TRAPPC11, LNX2, MON1B, ZFAT, POLR3A, TRAK2, CYP46A1, FOXA3, SNX14, HNRNPR, CBX8,
PRKACA, MPPE1, SLC3A2, E2F8, ANKHD1-EIF4EBP3, SSBP1, ICE2, ECPAS, KIAA0930, SP3, TP73, HTR1A, GTF2I, ZNF211, DDX19B, INTS5, ZNF250, TOMM40, DYNC1I2, ATP5PO, TXNDC9, PADI1, RPL11, TNRC6B, MAP2K2,
GADD45B, SZT2, CYTH1, ZNF260, RPL12, FAU, MTOR, EEF1B2, SMARCE1, NFKB2, ZNF184, IFT140, MRPS18B, RALBP1, GPANK1, WBP11, EFCAB11, TMEM198, INIP, SACM1L, ATPAF2, EZH2, PIGS, TAF11, ATP5MC2,
CNTNAP2, MED11, PHF14, GPSM3, UQCRH, ZC3H11A, PDIA4, MRPL24, ESCO2, WDR53, GALE, PAIP2B, ANKRD34A, TUT1, PSAT1, PSMA1, NECTIN2, SESN2, MAPK1IP1L, NDUFAF8, TDP1, CEP120, DPM2, RPL31, IARS2,
MECP2, PPP2R5B, CNTD1, IFT70A, USP39, EML2, SGMS1, ZKSCAN5, IFTAP, MORF4L2, RFX1, KHK, RP9, BBS12, SNX17, PPP3CA, C12orf43, NTNG2, ELOC, JOSD2, ZNF519, OFD1, MINDY1, IRF2BP1, UBE2E3,
RBM27, TRIM41, TRABD2A, TOR1AIP2, LIPT2, HSPA4L, PES1, MRPL37, WDR81, PSMA2, TGIF1, ZNF134, KCTD5, REL, EDEM3, EIF5, HNRNPL, RPS9, PIPOX, ZBTB7A, PLCXD1, SPC25, DDX39A, RBM4, ZNF17,
AGAP2, ZNF155, ERCC4, URM1, PCSK4, NTAQ1, KLHL25, PPP1R3F, FBXO15, ANKS1A, PHF23, NCOA7, TM9SF4, AHSA1, HIP1, P4HB, NT5DC2, SMARCAL1, ABCB10, SERBP1, GAD1, TNKS2, C20orf96, FRG1, LTA4H,
HSPB6, C2orf81, DPY30, RAD17, TRIM23, ZNF567, INTS10, ZNF3, IGF2BP1, TCF19, MYORG, ATXN7L3, STARD10, GNA12, DDX41, SLX4IP, RASAL2, ALG1, MYNN, SLC25A25, C1QBP, H2AZ1, TMED5, STK40, ATL3,
WDR87, RAB9A, GSK3B, PEX1, TMEM11, MKKS, METTL26, CCDC163, FTO, RPLP0, SUV39H2, RMND1, UNC5B, GOLPH3L, CYB561D2, NDUFS7, PSMB3, SAE1, RAB40C, ZNF280D, INTS3, ZNF570, ABCF3, HMGCL, ENHO,
RAB30, MGME1, MED8, HIGD2A, CCDC146, WDR44, ZC3H6, ZNF226, TTLL5, EIF2S3, PPP6C, DDA1, TMEM94, LRATD2, IGSF8, SYNCRIP, ZNF483, CUX1, FAM117B, ZNF548, TTC9C, INTS12, GPR158, EHMT2, USP3,
GNA11, ZNF473, METTL13, CITED4, PIGB, GOLT1B, SGK1, RPS26, DCUN1D4, BICD2, UBE2D1, CAMTA1, ZGPAT, ANKLE2, TMEM150A, RAB4B, MAU2, ZNF554, MED20, MBOAT7, SYT7, HAVCR2, TNIK, FBXO11, EVI5L,
ALG11, ZSCAN32, RSBN1L, PPIL2, SLC12A5, OSBP, ABCD4, TSNAXIP1, TPGS1, UQCC4, PKN1, CLEC16A, SP1, TBXAS1, FBXO48, FBXO45, POMT1, ATF7-NPFF, RFWD3, GOT1, NRGN, RAD54L, CMTM4, THRAP3, LCMT1,
CASZ1, ABL1, GTF3C2, MRPS22, MAP3K12, UBFD1, COPZ1, NFKBIB, SMIM13, IFRD1, LPXN, IQCH, RPL28, ARHGEF37, SPIN2B, TMEM109, PRELID3A, COIL, PLXDC1, ZNF169, RFX2, RMND5A, ARHGAP17, RAD21, RAD51AP1,
LRTOMT, CDK5, SEPTIN2, POLD3, CEP44, ARID1A, CDCA8, SKP2, SHPRH, ZNF784, RNASE11, LAMB2, CENPO, GTPBP2, TOE1, ABCF2, ZNF432, RNASEH1, XRCC4, MBLAC2, SGK3, ARID1B, CCNG1, UBL3, PFDN6,
FAM168A, AMD1, CUTA, KCNJ4, R3HDM1, PTK2B, CHMP4B, ZNF101, SESN1, ZNF57, RAF1, FANCG, DNAJA3, LMTK3, MACF1, SLC37A1, ZNF417, HACL1, ERO1B, ZFYVE28, KLHL27, LYNX1, MICU1, ATPSCKMT, FRYL,
KRAS, DMXL1, KDM2B, RBM41, ZC3H12C, ZNF420, EML5, LRP3, SRPK3, REEP6, GRK6, KCTD9, TRIM26, MYH9, LYSMD1, ATL2, ZNF749, MED15, CLTB, ACADVL, RBM42, ZUP1, HSD11B1L, BBX, ZNF593,
SRGAP2C, CPOX, ANKRD34B, TMEM69, TEPSIN, MZF1, PHTF2, ARL4A, STK35, CALR3, RUMY1, IPO11, IGF2BP3, DRC3, CHD2, NICN1, FBXO9, PLCH1, SART1, ACADSB, TCP1, SKI, ZNF77, DOT1L, MTR,
IRF3, YBX1, AP2M1, LUC7L, IER5L, MIA2, ANKRD54, FTL, TRAPPC9, CLDND1, C14orf119, ANKRD16, PHPT1, GBF1, ALOXE3, ARL6, DCP1B, HMX3, JTB, RCOR3, MRPL1, RPL6, GMPR2, ICAM3, ZNF225,
CREB3L2, AARS1, H3-3A, KDSR, ZNF451, TRAPPC3, DNAAF3, RPS8, PNPLA6, RBM28, ZNF304, FAM76A, FAM185A, ADK, SERTAD3, HIBADH, DNAJC5, ZC3H4, RAB3D, IER2, ARGLU1, CRAMP1, BRSK2, KAT6B, SYT3,
ZNF891, USP35, RBL2, TMEM259, KCNC3, HMBOX1, PRUNE1, KDM4B, WDR46, AKIRIN2, CYP2R1, PRPF31, MYH10, ATAD3A, SLC30A1, DELE1, SPG7, PSMD10, PARP2, TTBK2, MSMO1, SNX27, TLE4, RAB11B, UFD1,
LDLR, DSTYK, PSMC3, ITSN1, ZFYVE19, CCDC126, POLE3, CEP128, ZNF444, ZNF573, DERL3, NRDE2, SLC39A7, CHCHD4, ZNF687, HIRA, KIF20A, MUTYH, MARK2, FGFR3, CCDC77, STIP1, MED13, TRAF2, SKA2,
STIL, MICOS13, ZNF180, CHAF1A, NDUFAF3, HDGF, EGLN2, WRAP53, CCDC191, CCDC167, G3BP1, CNPY3, PAIP1, LIN7B, FH, WDR45B, OTUD4, FBXO38, POLR2I, SDF2L1, CDC7, KANK3, C8orf44, ZBTB20, STRADB,
C2orf76, HIRIP3, MRPS16, CMPK1, ZNF143, COQ10B, GMPS, PBX4, DCPH1, CGN, TIMM50, PHLPP1, MRPL49, ZFYVE21, C3orf18, SFPQ, HEXIM2, INTS15, PANK3, ZNF821, TRIR, MSI2, PANK1, HEMK1, ZNF24,
CRTC2, NFYA, ARAP1, SRGAP2, DOCK4, EEF1G, RPIA, ADISSP, ENSA, PPP1R9B, OGFOD1, ZNF808, SPHK2, GDE1, COPS7B, AKAP8L, MVB12A, CHLSN, DBI, RPL36, CNOT3, SF1, CASKIN2, KIF20B, G3BP2,
ZNF879, TMEM245, VARS2, ZNF654, TMCO1, SLC33A2, NCBP2, CREBRF, PNRC1, CTDSP2, RPL18, RPS13, RPL23A, FKBP14, RPS2, VHL, ST7L, USP16, BANP, NGDN, ZNF436, PPP6R3, ZNF74, FEN1, TPRN,
TMEM267, ZBTB40, COX8A, FOSL2, FMNL2, AZI2, ZDHHC9, TENT5B, C11orf68, LASP1, RNF5, ESYT1, ALKBH6, PRKCE, RTBDN, ZBTB5, MSH6, LARP1, ZNF609, DENND4A, SYNGR4, ANXA4, FLAD1, TIA1, FBXO36,
PXMP4, ZNF774, SNX16, SSBP2, MAZ, PABPN1, TSEN54, RAP2A, SLF2, NFXL1, DPP9, WAC, SLC26A2, C1GALT1, RRAS, TOR1AIP1, HES7, OSBPL2, MED16, FMC1, STARD4, SYMPK, METTL14, PRADC1, AVPI1,
AHCYL2, UTP3, CARS2, MSANTD4, PTEN, APH1A, UTP11, PIK3CA, BAIAP3, GSTP1, TTYH3, CHCHD3, TRAPPC2B, C2orf42, PTCD3, TSC2, TSSK3, POLRMT, CSNK1A1, C2CD3, CACNG7, ATG4C, LMNB2, C1orf74, TSLIG3C,
HSPA13, ARL2BP, IER5, ZSWIM8, ARFRP1, DNAJB5, PC, SNRPD3, BABAM1, MMAB, SASS6, TIMM21, MAGI3, HMG20A, RETSAT, ZNF552, INO80C, CCDC159, STAG2, TMTC4, RNF151, ARMH3, EHBP1, FEM1A, ERP44,
FERRY3, CCDC18, MPV17L2, SEC11C, KMT2D, C5orf34, AAMDC, SH2B3, PLXNB3, NFE2L2, MRPL32, ARHGAP42, SLC27A5, SHPK, ATF6, TMED8, CANX, VCP, PAFAH2, RNF213, LENG1, MXD1, TMEM134, TCF3, PPP1R13L,
ZNF564, FAM3C, TPRA1, YIF1A, RAC3, ATF7IP, VIPAS39, ARV1, SECISBP2L, GATA6, SLC20A1, FADS2, HSPH1, ERCC6L2, POLR3B, RHCE, SARNP, NOP14, SCRN2, FICD, CLPX, CPPED1, TMEM68, FBXO31, SCNM1,
TIMM8B, ADHFE1, MCM3, CGB2, PPP1R35, MED30, RPAIN, ZNF628, PPM1L, ACIN1, TP53BP2, SLC43A1, PDE6D, BRD8, CEP57, ZNF354A, CHAC2, TARS2, FBXL9P, RIDA, QDPR, TNPO1, ALKBH8, INTS4, TRIM35,
TFPT, VPS26C, ZNF580, MAF1, TAF9, PEMT, SNRPC, TMEM191C, GPR108, CSNK2B, CHRAC1, H4C1, ANAPC5, CAMKK2, ARHGAP19, CNKSR3, CFDP1, NONO, COPE, ACVR2A, RPS19BP1, MERTK, ANKRD11, REXO2, PRMT7,
ACTR1A, HEXIM1, RSF1, PDE8A, FAF2, RPGRIP1L, STAU1, ZNF709, SREBF2, QTRT2, FBXL20, ZNF84, RBL1, ZNF37A, KIF9, DCAF1, ATG9A, G6PD, GSK3A, USP11, RWDD4, STMN3, KNL1, DDX6, CATSPERG,
PHTF1, PDIA6, MATCAP1, HMGXB4, GLRX5, PPIH, ELMOD3, ACVR1, WRAP73, SERPINB1, ACTMAP, BRIP1, TUBB4B, FKBP3, TBX6, DCTPP1, ZSWIM3, PER1, CLCN2, DEAF1, SDF4, CETN3, EI24, GLS, AGPAT1,
ACP6, ITK, HUWE1, CHKB-CPT1B, RAB5B, ERICH1, AIRIM, AXIN1, CCDC117, MRPL4, VCPIP1, POLR1D, PTDSS2, COX6B1, CAPN1, JADE1, FEM1C, CD164, CFAP20, SCAMP3, TSPAN31, SS18L2, TPRG1L, SMIM7, HTRA2,
HYCC1, GNE, LAMTOR2, EXOC4, FAM47E, RECQL, NMRK1, RFK, POLG, RSBN1, CRYZL1, CHKB, ACLY, PMEL, MAP1LC3B, TRIP6, TMEM186, AKTIP, SLC35B4, SCRIB, STXBP5, ODR4, TRAPPC13, DNTTIP2, IPMK,
RAB11A, RPL15, WDCP, ZNF224, MIIP, ZBTB41, ZNF581, IKZF2, ZNF527, BRMS1L, EML6, ZCWPW2, EIF2B4, NUDT13, ANKRD23, VPS51, CXXC5, S100PBP, PLEKHG2, PSMC6, SELENOO, RNF19A, TARBP2, MTF2, SEC24D,
C19orf44, RAB5A, EIF2AK3, NAA38, KHDC4, CALM1, UBR2, AAMP, CD2AP, MPHOSPH8, PCCA, HBP1, SLC25A42, RDH13, PRR11, HNRNPC, ENY2, B3GALT6, GPR137, TSLIG1, AP2S1, KIAA0513, RBX1, TTC13, CARD19,
IL6ST, TMTC3, RPA3, ZNF221, MYL11, STX6, DCBLD2, ADRM1, TSEN34, TXLNG, ZNF239, RPS6KA1, RSRC2, CREBL2, NUMB, TRIM11, CEMIP2, PTCD1, ABHD8, TM9SF2, ADO, SERPINI1, PEX10, RANBP10, ZBTB32,
DOP1A, EIF4ENIF1, ZNF331, SLC25A35, IKZF5, JARID2, ZNF32, LIFR, H2AC12, AK2, KLHDC10, HSPA6, DPH2, HNRNPK, EIF2D, NDUFS1, CYB5R5, CREB3, MRTFA, PPP2CB, TSC22D1, VPS37D, CDK8, STK25, HECTD1,
HNRNPUL1, CEP68, ZNF317, WRNIP1, ZDHHC17, GTF3C5, CEP97, L3MBTL2, DCAF11, GTPBP1, ZNF839, DNM2, KLHL21, TMEM167A, RBBP5, TMEM53, CDHR3, ZNF81, ZNF512, GALK2, ZFP14, STAT3, DRC10, NFATC2IP, DDX17,
ORMDL2, KMT2B, LCORL, PLEKHA1, ZNF268, CIC, TET1, ACACA, CHCHD1, KBTBD6, ZNF721, METAP1D, ST6GAL1, EIF4A1, ACADS, SLC4A2, DCAKD, ZSWIM9, RPS7, RUMY2, CTNS, ANP32B, NUMA1, SLC41A1, TMEM60,
AGPAT4, HNRNPA1, TCEANC2, CALM3, KLHL18, ITPR1, TPR, SEL1L, MED29, CHPF, RC3H1, MRPL28, SMPD3, POLR2A, CLPB, SMIM30, ARPC1A, SNX11, RAD51AP2, LONRF1, HSCB, PLEKHH2, STT3A, MED7, HNRNPF,
TMEM115, ONECUT2, KMT5C, POLR3GL, NAGA, FIBP, DIMT1, DEK, CFAP418, NUP214, HDLBP, EIF4G3, WNK1, TCP11L1, SELENOI, SCAF1, ATE1, FAM177A1, LIG1, CUL2, ACTR3, RGL2, SYDE2, HMGCR, H2AZ2,
USF3, TRIP12, BORCS7, SNRPA, ZNF133, ZNF292, MOB1A, TMEM248, E2F6, HEPH, APBA3, TEX19, HSPE1, CCDC57, FZD7, GGNBP2, RO60, SNRNP48, NME2, KAT7, SPATS2, SRRM2, RCN3, UBC, AK7,
BCORL1, HPF1, FBXL8, FAM89B, VAMP7, NAT1, C1orf159, CEP131, MED12, ZSCAN22, WWP1, BPGM, UVRAG, RAB35, EIF2B3, WBP1, ZNF232, ELK1, ARL15, ANKZF1, FZD1, MAP2K7, DCAF7, DESI2, CDC45,
ARVCF, MRPS11, TTLL4, BRMS1, CAND1, RPLP2, CCHCR1, CCT7, AKAP8, TICRR, ACAP2, GPBP1L1, GDI2, PRR19, MARS1, MICALL2, GEMIN6, FAM76B, MPI, SOX6, TTBK1, FAM222A, SNAPC4, TMEM161A, UQCR10,
RABAC1, ARHGEF7, RNF19B, CNPY2, TMEM43, FAM193A, ZNF343, RANBP9, CDKN3, SIN3A, ZBTB3, SNAPIN, C17orf67, ZNF584, PIM1, ING3, SLC7A6OS, MTA2, TRIO, PNMT, RPS19, CFL1, GALM, ZMYM5, ZBTB33,
ZNF829, CCDC61, CAB39L, ZNF407, SNRNP70, POLR1G, CNOT1, MTM1, ECE1, DRAP1, WEE1, RC3H2, TCEANC, SLC38A9, TSPYL4, NCOA3, KDM4D, ZNF550, KANSL2, BAD, NTAN1, ZW10, BAHCC1, IFT70B, EIF1B,
CSKMT, RNF114, WDR43, DAPK3, NOL6, CYLD, ASXL1, DDOST, KIF3B, MAMSTR, JPT2, ZFP91, ZNF283, VPS26A, PRPF19, MEIS2, SHKBP1, FGF9, MRPL17, BCAR3, RPSA, USP5, SEZ6, HMGN5, UBE2N,
CDC27, WDR47, SERINC2, ABTB1, SPAG7, WDR54, CTNNB1, PIK3R2, RABEP2, DNAH2, NCOA2, YARS1, FOXK2, CENPA, LRRC46, SAP30L, GAREM2, STXBP3, GFI1B, EIF4E, AHCY, TINF2, FAM228B, WWOX, DPH3,
HMG20B, NR2C2, SCAMP4, IZUMO1, INPP5B, POLK, SWT1, TRUB2, ST3GAL2, PA2G4, ATP5MF-PTCD1, SH2B1, FRMPD1, INO80, ORMDL3, CPNE7, RIC8B, MAPKBP1, GTPBP3, TJP3, GATAD2A, FBRS, CLIC4, CFLAR, GDF5,
LRPPRC, RPL18A, SHLD3, RETREG3, NRL, KRR1, SNX5, KCNAB2, PRPF40A, CNNM2, FNTA, ARHGAP11B, EIF5B, KCTD2, LCA5, RGS2, DOCK11, KDM1A, EFHB, AP3D1
